Transcription factor: Maf (MAF bZIP transcription factor) (part 1 of 2)
Species: Mus musculus
Database: TFLink, small- and large-scale evidence

Targets (4051):
1810010H24Rik, 1810024B03Rik, 1810049J17Rik, 2010109A12Rik, 2010315B03Rik, 2310022A10Rik, 2410002F23Rik, 3110070M22Rik, 4930503L19Rik, 4930519P11Rik, 4930553M12Rik, 4930558K02Rik, 4933427D14Rik, 6820408C15Rik, 9130213A22Rik, A330017A19Rik, A830005F24Rik, A930003A15Rik, AA474408, Aagab, Aamdc, Aars2, Abca2, Abcb1a, Abcb1b,
Abcb7, Abcb8, Abcd3, Abhd10, Abhd12, Abhd17b, Abhd17c, Abhd5, Abi3, Abl1, Abl2, Ablim1, Abr, Abtb3, Acad10, Acad11, Acad12, Acap2, Acap3, Acbd4, Acbd5, Acbd6, Acin1, Acly, Acmsd,
Aco2, Acot13, Acot2, Acot4, Acot7, Acox1, Acp5, Acp7, Acsl3, Acsl4, Actb, Actg1, Actn4, Actrt3, Adam10, Adam12, Adam19, Adam1b, Adam33, Adam8, Adamts10, Adamts17, Adamtsl5, Adap1, Adar,
Adarb1, Adat3, Adck2, Adcy10, Adcy7, Adgrg1, Adgrl1, Adh1, Adh5, Adipor1, Adk, Adnp, Adnp2, Ado, Adpgk, Adrm1, Aebp2, Aen, Aff1, Afg2a, Afg3l1, Aftph, Agbl3, Agbl5, Agk,
Agl, Ago1, Ago3, Agpat3, Agrp, Ahctf1, Ahcy, Ahcyl2, Ahdc1, Ahi1, Ahnak, Aig1, Aip, Ak3, Akap1, Akap10, Akap11, Akap13, Akap7, Akap8, Akt1s1, Akt2, Alcam, Aldh18a1, Aldh1b1,
Aldh6a1, Aldh7a1, Aldh9a1, Alg1, Alg12, Alg2, Alg3, Alg5, Alg9, Alkbh1, Alkbh2, Alox8, Als2, Alyref, Alyref2, Ambra1, Amd1, Amdhd2, Amhr2, Amigo2, Amz2, Anapc1, Anapc16, Ang, Angptl4,
Ankdd1b, Ankfy1, Ankle1, Ankle2, Ankmy1, Ankrd10, Ankrd13c, Ankrd17, Ankrd24, Ankrd40, Ankrd44, Ankrd52, Ankzf1, Anln, Ano7, Anp32a, Antxr1, Antxr2, Anxa2, Aox1, Ap1ar, Ap1b1, Ap1g1, Ap1g2, Ap1m1,
Ap2b1, Ap2m1, Ap3m1, Ap3s2, Ap4b1, Ap5b1, Apaf1, Apbb2, Apbb3, Apcs, Apeh, Apex2, Apmap, Apobec1, Apobec3, Apold1, Appbp2, Appl1, Aprt, Aptx, Arap1, Arap2, Arc, Arf1, Arf2,
Arf3, Arf4, Arfgef2, Arhgap12, Arhgap15, Arhgap18, Arhgap19, Arhgap21, Arhgap22, Arhgap26, Arhgap27, Arhgap29, Arhgap31, Arhgap45, Arhgdib, Arhgdig, Arhgef1, Arhgef12, Arhgef19, Arhgef40, Arhgef6, Arhgef9, Arid1a, Arid1b, Arid2,
Arid4b, Arih1, Arl14ep, Arl15, Arl16, Arl2bp, Arl4a, Arl4c, Arl5a, Arl6ip1, Arl6ip4, Arl6ip5, Arl6ip6, Arl8b, Armc1, Armc5, Armc9, Arpc1b, Arpc2, Arpc3, Arpc4, Arpc5, Arpc5l, Arrdc3, Arsb,
Asap1, Asb15, Asb6, Ascc1, Ascc2, Ascc3, Ascl4, Asl, Aspa, Aspscr1, Asxl1, Asxl2, Atad1, Atad2, Atad2b, Atf6, Atg101, Atg16l1, Atg16l2, Atg2a, Atg7, Atg9a, Atmin, Atn1, Atosa,
Atosb, Atp10a, Atp11a, Atp13a3, Atp1a1, Atp2a2, Atp5f1a, Atp5mc2, Atp5mc3, Atp5pb, Atp5pd, Atp6v0a1, Atp6v0d1, Atp6v0d2, Atp6v1a, Atp6v1h, Atp8a1, Atp8b2, Atp8b4, Atpaf1, Atpsckmt, Atrnl1, Atxn2, Atxn2l, Atxn7l2,
Atxn7l3, Aunip, Aup1, Axdnd1, Axin2, Azi2, Azin1, B230217C12Rik, B2m, B3galt4, B3gnt2, B3gnt9, B430305J03Rik, B4galnt1, B9d2, Babam2, Bach2, Bad, Bag1, Bag4, Bag6, Baiap2, Bambi, Banp, Batf3,
Baz1a, Baz2a, Baz2b, Bbc3, Bbs12, Bbs5, Bbs9, Bcat2, Bcl10, Bcl2, Bcl2a1b, Bcl2a1d, Bcl2l1, Bcl2l11, Bcl2l12, Bcl2l14, Bcl2l2, Bcl3, Bcl6, Bcl7b, Bcl7c, Bcl9, Bclaf1, Bclaf3, Bcor,
Bdp1, Becn1, Bend5, Bend6, Bhlhe40, Bicdl1, Bin2, Birc2, Birc3, Birc5, Birc6, Bivm, Blcap, Blm, Blmh, Bltp1, Blvra, Blzf1, Bmi1, Bmp2k, Bmpr1a, Bmpr2, Bms1, Bnip1, Bnip2,
Bnip3l, Bod1, Bod1l, Bola1, Bola3, Bpifc, Brap, Brat1, Brd2, Brd3, Brpf3, Brwd3, Bst2, Btaf1, Btbd10, Btbd19, Btbd6, Btbd8, Btf3, Btg1, Btg3, Btla, Btnl10, Bub3, Bzw1,
C1qbp, C1ra, C2cd3, Ca13, Ca7, Caap1, Cab39, Cabcoco1, Cacfd1, Cacna1s, Cacnb3, Cacng2, Cacul1, Cacybp, Calcoco1, Calcrl, Calm1, Calm2, Calm3, Calu, Camk2b, Camk2d, Camk2g, Camsap2, Camta2,
Cand1, Canx, Capn1, Capn7, Caprin2, Capza2, Card6, Carmil1, Caskin2, Casp1, Casp3, Casp4, Casp6, Casp7, Casp8, Cast, Castor1, Cat, Catip, Catsper2, Cbarp, Cbl, Cblb, Cbx5, Ccdc107,
Ccdc122, Ccdc162, Ccdc163, Ccdc18, Ccdc186, Ccdc40, Ccdc47, Ccdc50, Ccdc51, Ccdc59, Ccdc6, Ccdc62, Ccdc80, Ccdc82, Ccdc88b, Ccdc88c, Ccdc91, Ccl26, Ccl4, Ccm2, Ccnb1, Ccnc, Ccnd2, Ccnd3, Ccndbp1,
Ccne1, Ccng2, Ccnh, Ccni, Ccnl1, Ccnt1, Ccnyl1, Ccp110, Ccr1, Ccr2, Ccr5, Ccr8, Ccr9, Ccser2, Cct2, Cct3, Cct4, Cct5, Cct7, Cct8, Cd101, Cd164, Cd1d1, Cd200, Cd226,
Cd247, Cd24a, Cd28, Cd300lb, Cd3g, Cd4, Cd40lg, Cd47, Cd5, Cd52, Cd53, Cd55, Cd5l, Cd6, Cd68, Cd69, Cd82, Cd9, Cd99l2, Cdc14a, Cdc25a, Cdc26, Cdc27, Cdc37l1, Cdc42,
Cdc42ep3, Cdc42se1, Cdc50a, Cdc7, Cdca4, Cdca5, Cdh23, Cdin1, Cdk1, Cdk12, Cdk13, Cdk14, Cdk15, Cdk16, Cdk19, Cdk2ap1, Cdk5rap1, Cdk5rap2, Cdkl3, Cdkn1a, Cdkn2d, Cdnf, Cdon, Cdv3, Cebpg,
Cebpz, Cebpzos, Celf5, Cenpp, Cenpt, Cenpu, Cep104, Cep120, Cep135, Cep164, Cep250, Cep41, Cep76, Cep85l, Cep89, Cep95, Cercam, Cers5, Cert1, Cetn4, Cfap210, Cfap298, Cfap45, Cfap53, Cfap54,
Cfap97, Cfl2, Cflar, Chac1, Chchd5, Chd2, Chd7, Chd8, Chd9, Chid1, Chit1, Chmp3, Chmp5, Chmp6, Chordc1, Chrnb2, Chst12, Chuk, Ciapin1, Ciart, Cib1, Cic, Cilk1, Cimap2, Cimip5,
Cinp, Cip2a, Cipc, Cirbp, Cirsr, Cisd3, Cish, Cited2, Ciz1, Ckap2, Cklf, Cks2, Clasp2, Clcn3, Cldn4, Cldnd1, Clec12a, Clec2d, Clic1, Clic4, Clk3, Cln5, Clp1, Clptm1l, Clpx,
Cltb, Cltc, Cmah, Cmpk2, Cmss1, Cmtm6, Cmtm7, Cndp2, Cnih4, Cnksr3, Cnn2, Cnn3, Cnot12, Cnot2, Cnot6, Cnot6l, Cnot7, Cnot8, Cnppd1, Cnpy2, Cnpy3, Cog1, Cog5, Cog7, Col15a1,
Col18a1, Col27a1, Commd5, Commd8, Cop1, Copa, Copb2, Copg1, Cops3, Cops4, Cops6, Cops7b, Coq10b, Coq9, Coro1a, Coro2b, Coro7, Cotl1, Cox11, Cox15, Cox16, Cox18, Cox19, Cox20, Cox5a,
Cox7a1, Cox7a2, Cpa2, Cpd, Cpe, Cpeb4, Cplane2, Cpm, Cpne1, Cpsf1, Cpsf2, Cpsf4, Cpsf6, Crabp2, Cracr2a, Crat, Crcp, Crebzf, Creld2, Crem, Crls1, Crot, Cryaa, Cryab, Crybg2,
Cryz, Csde1, Csf1, Csk, Csnk1a1, Csnk1g3, Csrnp2, Csta2, Csta3, Cstb, Cstdc4, Cstf1, Ctbp1, Ctcf, Ctdp1, Ctdsp1, Ctdspl2, Ctla2b, Ctla4, Ctnnb1, Ctps2, Ctsc, Ctsl, Cttn, Ctxn2,
Cuedc1, Cuedc2, Cul4b, Cutc, Cux1, Cwc25, Cwc27, Cxcl10, Cxcl11, Cxcl3, Cxcr5, Cxcr6, Cyb5rl, Cyfip2, Cyp1b1, Cyp2s1, Cysltr1, Cystm1, Cyth4, Cytip, Czib, D16Ertd472e, D17H6S53E, D3Ertd751e, D5Ertd579e,
D930048N14Rik, Daglb, Dalrd3, Dap, Dapk3, Dapp1, Dars1, Dazap1, Dazap2, Dbi, Dbr1, Dbt, Dcaf10, Dcaf8, Dclk1, Dclre1a, Dclre1b, Dclre1c, Dcp1a, Dcp1b, Dcp2, Dcph1, Dcps, Dctn3, Dctn4,
Dcun1d1, Dcun1d3, Ddhd1, Ddi2, Ddias, Ddit4, Ddn, Ddost, Ddr1, Ddx19a, Ddx19b, Ddx20, Ddx39b, Ddx3x, Ddx42, Ddx46, Ddx50, Ddx51, Ddx52, Ddx55, Ddx56, Dedd2, Def6, Defb42, Dek,
Dennd11, Dennd1a, Dennd1b, Dennd2d, Dennd4b, Dennd6b, Denr, Depdc5, Derl2, Desi2, Dffb, Dgat1, Dgcr8, Dgkd, Dgke, Dgkz, Dhcr24, Dhcr7, Dhodh, Dhrs11, Dhrs4, Dhrs9, Dhx30, Dhx32, Dhx37,
Dhx38, Dhx9, Diaph1, Dicer1, Dimt1, Dip2c, Dipk2a, Dis3l, Dis3l2, Disp1, Dlg1, Dlg2, Dmac1, Dmpk, Dmtf1, Dmwd, Dna2, Dnaaf4, Dnah6, Dnah8, Dnai3, Dnai7, Dnaja1, Dnaja2, Dnaja4,
Dnajb1, Dnajb14, Dnajb4, Dnajb5, Dnajb9, Dnajc1, Dnajc14, Dnajc18, Dnajc2, Dnajc25, Dnajc27, Dnajc6, Dnajc7, Dnajc9, Dnase1l1, Dner, Dnm1, Dnmt1, Dnmt3a, Dnpep, Dnttip2, Dock10, Dock4, Dok1, Dolk,
Dop1b, Dot1l, Dpep2, Dph5, Dpm1, Dpp8, Dpy19l3, Dpy19l4, Dpy30, Drc8, Drd1, Drg1, Drg2, Dscc1, Dstyk, Dtl, Dtwd2, Dtymk, Duoxa1, Dus1l, Dus2, Dus4l, Dusp10, Dusp11, Dusp14,
Dusp15, Dusp19, Dusp2, Dusp22, Dusp23, Dusp4, Dusp5, Dusp6, Dut, Dvl3, Dync2h1, Dynll1, Dynll2, Dynlrb2, Dynlt1, Dynlt4, Dynlt5, Dyrk2, Dzip1, Dzip3, E2f2, E2f3, E2f4, Eapp, Ebp,
Ecd, Ece2, Ech1, Ecpas, Ecsit, Edaradd, Edc3, Edc4, Edf1, Eed, Eef1a1, Eef1akmt1, Eef1akmt3, Eef1akmt4, Eef1d, Eef2, Eeig2, Eepd1, Efcab7, Efna1, Egln2, Egln3, Egr2, Ehd1, Ehd2,
Ehd4, Eid1, Eid2b, Eif1ax, Eif1b, Eif2a, Eif2b1, Eif2b5, Eif2s2, Eif3a, Eif3d, Eif3f, Eif3j1, Eif4a1, Eif4a2, Eif4a3, Eif4b, Eif4e, Eif4e2, Eif4ebp1, Eif4g1, Eif4g2, Eif4h, Eif5, Eif5a,
Elapor1, Elf1, Elf2, Elf4, Elk3, Elk4, Ell, Ell3, Elmo1, Elmo3, Elmod3, Eloa, Elob, Eloc, Elovl5, Elp3, Elp5, Emc4, Eml2, Emp1, Emp3, Enc1, Eng, Engase, Eno3,
Ensa, Enthd1, Entpd5, Entpd7, Entr1, Eogt, Ep300, Ep400, Epb41, Epb41l1, Epb41l2, Epc1, Epm2a, Epm2aip1, Epn1, Epo, Epop, Eprs1, Erbin, Ercc1, Ercc4, Ercc6l, Eri2, Erich1, Ermn,
Ermp1, Ern1, Errfi1, Esco1, Espn, Esr1, Esyt1, Esyt2, Etfb, Etfbkmt, Etfrf1, Etnk1, Ets1, Etv1, Etv3, Etv5, Etv6, Eva1b, Evi2a, Evi2b, Evi5, Evl, Ewsr1, Exd2, Exo5,
Exoc2, Exoc3, Exoc4, Exoc7, Exoc8, Exosc3, Exosc4, Exosc8, Exosc9, Eya2, Eya3, Ezh1, Ezh2, Ezr, F2r, F8, F8a, Faah, Faap20, Faap24, Fadd, Fads2, Fam107b, Fam110a, Fam117a,
Fam124b, Fam149b, Fam162a, Fam168a, Fam171a2, Fam193a, Fam20a, Fam229b, Fam32a, Fam43a, Fam53b, Fam53c, Fam72a, Fam78a, Fam8a1, Fan1, Fancc, Fance, Fancl, Fancm, Fank1, Far1, Farp1, Fars2, Fas,
Fbl, Fbrs, Fbxo2, Fbxo21, Fbxo22, Fbxo28, Fbxo34, Fbxo44, Fbxo46, Fbxo47, Fbxo48, Fbxo5, Fbxo7, Fbxo9, Fbxw11, Fbxw8, Fcgr2b, Fchsd1, Fdps, Fdx2, Fdxr, Fem1b, Fes, Fezf2, Fgf13,
Fgf9, Fgfr1op2, Fgl2, Fhad1, Fhip2a, Fhip2b, Fhit, Fhl3, Fhl4, Fhod1, Fignl1, Filip1l, Fiz1, Fkbp15, Fkbp3, Fkbp5, Flna, Flot1, Flot2, Flt3l, Flvcr1, Fmn1, Fmnl1, Fmnl2, Fmnl3,
Fmr1, Fnbp1, Fnbp4, Fndc3a, Fnta, Focad, Fos, Fosl2, Foxa1, Foxa3, Foxf2, Foxj1, Foxk1, Foxp1, Foxp4, Foxred2, Frat1, Frg1, Frmd4a, Frmd4b, Frmd5, Frmd6, Frs3, Fscn1, Fstl3,
Fth1, Fto, Ftsj3, Fubp1, Fundc2, Furin, Fus, Fut7, Fut8, Fuz, Fxn, Fxyd4, Fyttd1, G2e3, G3bp1, G3bp2, Gabarapl1, Gabbr1, Gad2, Gadd45b, Gak, Galk2, Galnt1, Galnt10, Galnt2,
Galnt7, Ganab, Ganc, Gapdh, Garin3, Garnl3, Gart, Gas2, Gatad1, Gatad2a, Gatad2b, Gba1, Gbp2, Gbp5, Gbp6, Gbp7, Gbp8, Gbp9, Gca, Gcc1, Gcg, Gclm, Gcnt1, Gcnt4, Gdi1,
Gdi2, Gdpd1, Gdpgp1, Gem, Gemin2, Gemin5, Gfer, Gfi1b, Gfm2, Gfpt1, Gga2, Gga3, Ggact, Ggnbp1, Ggnbp2, Ggps1, Ggt7, Ggta1, Ghitm, Gimap1, Gimap5, Gimap6, Gimap7, Gimap8, Gins1,
Gja1, Gla, Glg1, Glipr1, Glis1, Glis3, Glmn, Glo1, Glod4, Glrp1, Glrx, Gls, Gls2, Glud1, Glul, Gm10190, Gm10382, Gm10392, Gm10549, Gm10699, Gm10717, Gm10722, Gm10840, Gm10961, Gm11110,
Gm11172, Gm13275, Gm16181, Gm19684, Gm20390, Gm20458, Gm20479, Gm20489, Gm20503, Gm20521, Gm21992, Gm2237, Gm26920, Gm26965, Gm28036, Gm28053, Gm28778, Gm29094, Gm29394, Gm29427, Gm29609, Gm3625, Gm43302, Gm43738, Gm44503,
Gm4861, Gm4922, Gm49342, Gm5113, Gm5431, Gm5444, Gm5447, Gm6658, Gm7008, Gm8369, Gmeb2, Gmfb, Gmfg, Gnai2, Gnas, Gnb2, Gnb4, Gne, Gng12, Gng2, Gng5, Gngt2, Gnpda1, Gnpda2, Golga2,
Golga4, Golph3l, Gorab, Gorasp2, Got2, Gpat4, Gpatch2, Gpatch2l, Gpatch8, Gpcpd1, Gpd2, Gpnmb, Gpr107, Gpr132, Gpr137, Gpr146, Gpr155, Gpr160, Gpr171, Gpr174, Gpr18, Gpr19, Gpr3, Gpr68, Gps2,
Gpsm2, Gpx1, Gpx4, Gramd1a, Gramd2b, Grb2, Grcc10, Grep1, Grhl3, Grhpr, Grina, Grn, Gse1, Gsk3b, Gspt1, Gss, Gsta4, Gstcd, Gstm1, Gstm4, Gstp1, Gstp3, Gtf2a1, Gtf2b, Gtf2e2,
Gtf2h2, Gtf2h3, Gtf2i, Gtf3c2, Gtf3c3, Gtf3c6, Gtpbp1, Gtpbp2, Gtpbp8, Gxylt1, Gypc, Gzmb, H1f2, H1f3, H1f4, H1f5, H1f8, H2-DMb2, H2-K1, H2-Q4, H2-T10, H2-T24, H2ac11, H2ac13, H2ac15,
H2ac20, H2ac22, H2ac23, H2ac25, H2ac4, H2ac6, H2ac7, H2ac8, H2ax, H2az1, H2bc12, H2bc14, H2bc18, H2bc21, H2bc3, H2bc4, H2bc7, H2bc9, H3-3a, H3c1, H3c2, H4c1, H6pd, Hadha, Hadhb,
Hal, Hars1, Hars2, Haspin, Haus1, Haus2, Haus7, Hbs1l, Hcls1, Hdac1, Hdac7, Hddc3, Heatr6, Hectd1, Hecw2, Heg1, Helb, Hells, Helq, Hemk2, Herc3, Herpud2, Hes2, Hexim1, Hexim2,
Hgs, Hibadh, Hic1, Hif1a, Hilpda, Hinfp, Hipk1, Hipk3, Hira, Hist1h2ap, Hivep1, Hivep2, Hk1, Hlf, Hmbox1, Hmg20a, Hmg20b, Hmga1, Hmgb1, Hmgn2, Hmgxb4, Hmmr, Hmox1, Hnrnpa2b1, Hnrnpab,
Hnrnpdl, Hnrnpf, Hnrnph2, Hnrnph3, Hnrnpk, Hnrnpl, Hnrnpu, Homer1, Hormad2, Hoxa1, Hoxb9, Hpn, Hps6, Hs2st1, Hsd17b8, Hsp90ab1, Hsp90b1, Hspa14, Hspa5, Hspa8, Hspa9, Hspbap1, Hspd1, Hspe1, Htra2,
Hyal1, Hyou1, Ica1, Ice1, Icos, Id1, Id2, Idh1, Idh2, Idh3b, Idua, Ier2, Ier3, Ier3ip1, Ier5, Ifi203, Ifi204, Ifi206, Ifi209, Ifi211, Ifi27, Ifi27l2a, Ifih1, Ifit1, Ifit1bl2,
Ifrd1, Ift20, Ift27, Ift57, Ift74, Igf1, Igf1r, Igf2bp3, Igf2r, Igfbp4, Igfn1, Ighmbp2, Ighv8-4, Igkc, Igsf10, Igtp, Ik, Ikbip, Ikbke, Ikzf3, Il10, Il10rb, Il12rb1, Il12rb2, Il16,
Il17a, Il17f, Il17re, Il18rap, Il1rn, Il21, Il22, Il23r, Il24, Il27ra, Il2ra, Il2rb, Il2rg, Il31, Il3ra, Il4, Il7r, Ilk, Impdh2, Impg2, Incenp, Ing2, Ing3, Ing5, Inhba,
Inhca, Inip, Ino80, Ino80c, Ino80d, Inpp4b, Inpp5d, Insig1, Insl6, Insm1, Insr, Ints10, Ints12, Ints13, Ints14, Ints3, Ints5, Ints6, Ints6l, Ints9, Ipmk, Ipo5, Ipo7, Ipo9, Ipp,
Ippk, Iqcc, Iqce, Iqch, Irag2, Irak2, Irf1, Irf2, Irf2bp1, Irf2bp2, Irf2bpl, Irf3, Irf4, Irf7, Irf8, Irf9, Irgm2, Irs2, Isg15, Ist1, Isy1, Isyna1, Itga5, Itga6, Itga7,
Itgal, Itgb1, Itgb5, Itgb7, Itgb8, Itih5, Itpkb, Itpr1, Itpripl2, Itsn2, Ivd, Ivns1abp, Jade1, Jade2, Jak1, Jak2, Jak3, Jarid2, Jmjd1c, Jmy, Jpt1, Jpt2, Jrk, Jrkl, Jun,
Junb, Kansl3, Kash5, Kat2b, Kat6a, Kat6b, Katna1, Katnal1, Katnb1, Kbtbd11, Kbtbd4, Kbtbd6, Kbtbd7, Kbtbd8, Kcna3, Kcnab2, Kcnc3, Kcnh3, Kcnip2, Kcnk10, Kcnk5, Kcnn4, Kcnq3, Kctd10, Kctd12,
Kctd14, Kctd18, Kctd2, Kctd20, Kctd5, Kctd6, Kdm1a, Kdm1b, Kdm2b, Kdm3b, Kdm4a, Kdm4b, Kdm4c, Kdm5a, Kdm5b, Kdm8, Keap1, Khdc4, Khdrbs1, Kif15, Kif16b, Kif21b, Kif2a, Kif2c, Kif3c,
Kif5c, Kifc1, Klc1, Klf10, Klf13, Klf3, Klf4, Klf7, Klhdc10, Klhdc2, Klhdc4, Klhl15, Klhl18, Klhl2, Klhl20, Klhl21, Klhl28, Klhl35, Klhl6, Klra2, Klrb1b, Klrc1, Klre1, Klrk1, Kmt2e,
Kmt5a, Knstrn, Kpna4, Kpnb1, Kras, Kri1, Krr1, Krt6b, Ksr1, Lacc1, Lactb2, Lag3, Lair1, Lamc1, Lamp1, Lamp2, Lamtor1, Lamtor4, Lancl1, Larp4, Lars1, Lars2, Lasp1, Lats1, Lats2,
Lax1, Lbh, Lbp, Lca5l, Lclat1, Lcmt2, Lcp1, Lcp2, Ldb1, Ldhb, Ldlrap1, Lef1, Lekr1, Leng8, Letm1, Letmd1, Lfng, Lgals3bp, Lgmn, Lgr4, Lhx1, Lif, Lifr, Lilrb4a, Lilrb4b,
Limd2, Lime1, Lin52, Lin54, Lipe, Litafd, Lix1l, Lmf2, Lmln, Lmna, Lmo4, Lmtk2, Lnpep, Lonp2, Loxl3, Lpcat3, Lpgat1, Lpin1, Lpin2, Lpin3, Lpp, Lpxn, Lrba, Lrch1, Lrch3,
Lrch4, Lrfn4, Lrif1, Lrig1, Lrig2, Lrp12, Lrp6, Lrrc20, Lrrc25, Lrrc31, Lrrc41, Lrrc46, Lrrc49, Lrrc57, Lrrc58, Lrrc59, Lrrc74b, Lrrc8b, Lrrc8c, Lrrc8d, Lrrfip1, Lrrk1, Lsm1, Lsm11, Lsm14a,
Lsm14b, Lsm3, Lsm4, Lsm5, Lsm6, Lsmem1, Lsp1, Lsr, Lta, Ltbp4, Luc7l, Luc7l2, Luzp1, Ly6e, Ly75, Ly96, Lypla2, Lyrm1, Lyrm4, Lysmd3, Macroh2a1, Mad1l1, Madd, Maf, Mafb,
Mafg, Mafk, Magoh, Mak16, Malsu1, Malt1, Maml2, Man1a2, Man2a2, Manf, Map1lc3b, Map2k2, Map2k3, Map2k6, Map3k1, Map3k10, Map3k15, Map3k20, Map3k5, Map3k6, Map3k7, Map3k8, Map4, Map4k2, Map4k4,
Map6, Map7d1, Map9, Mapda, Mapk1, Mapk14, Mapk1ip1l, Mapk3, Mapk6, Mapk8ip2, Mapkapk3, Mapkbp1, Marchf2, Marchf3, Marchf7, Marchf8, Mars1, Masp2, Mast4, Mat2b, Mau2, Mbd3, Mbnl1, Mboat1, Mboat7,
Mbtps2, Mcc, Mcf2l, Mcl1, Mcm3ap, Mcm7, Mcrip1, Mctp1, Mcts1, Mdc1, Mdfic, Mdh2, Mdm2, Mdm4, Mdp1, Me2, Mecr, Med12, Med13, Med13l, Med14, Med15, Med18, Med19, Med29,
Med7, Med8, Med9, Mef2c, Megf11, Megf9, Meis2, Memo1, Mepce, Mesd, Metap2, Metrnl, Mettl1, Mettl15, Mettl2, Mettl21a, Mettl25, Mettl5, Mettl8, Mex3a, Mex3b, Mfap1a, Mfap1b, Mfap3, Mfhas1,
Mfsd11, Mgat1, Mgat5, Mgll, Mgme1, Mgst2, Mia2, Mia3, Mical1, Micall1, Micu2, Micu3, Mid1ip1, Mideas, Midn, Mief1, Miga1, Mindy3, Mipol1, Mis12, Mis18bp1, Misp3, Mitd1, Mitf, Mix23,
Mki67, Mknk2, Mks1, Mlec, Mlf2, Mlh1, Mlkl, Mllt10, Mllt11, Mllt6, Mlycd, Mmadhc, Mmp10, Mmp13, Mmp9, Mms19, Mms22l, Mndal, Mnt, Mob1a, Mob3b, Mob4, Mocs1, Mocs3, Mogat1,
Mok, Mon1a, Morc2a, Morc3, Mpdu1, Mphosph8, Mplkip, Mpp3, Mpst, Mpz, Mpzl3, Mre11a, Mrfap1, Mrgbp, Mri1, Mrm1, Mrm3, Mrnip, Mrpl1, Mrpl10, Mrpl13, Mrpl14, Mrpl16, Mrpl17, Mrpl18,
Mrpl20, Mrpl21, Mrpl24, Mrpl30, Mrpl33, Mrpl34, Mrpl37, Mrpl39, Mrpl4, Mrpl40, Mrpl44, Mrpl45, Mrpl48, Mrpl52, Mrpl57, Mrps12, Mrps15, Mrps16, Mrps18a, Mrps18c, Mrps21, Mrps27, Mrps28, Mrps30, Mrps31
